Organism: Homo sapiens
Source: Gene Ontology annotations
Aspect: molecular function
Evidence codes: IDA direct assay

Genes annotated directly (1):
- TMSB4X (thymosin beta 4 X-linked): enables, IDA (occurs in granulocyte) PMID:1447300

GO term: actin monomer sequestering activity
Binding to an actin monomer to prevent it from interacting with other partners or to inhibit its localization to the area of the cell or complex where it is active.
Identifier: GO:0003788
Parent terms: is a protein sequestering activity
